GO term: branched-chain amino acid transmembrane transporter activity
Species: Macaca mulatta
Database: Gene Ontology annotations
Description: Enables the transfer of branched-chain amino acids from one side of a membrane to the other. Branched-chain amino acids are amino acids with a branched carbon skeleton without rings.
Identifier: GO:0015658
Synonyms: branched-chain aliphatic amino acid transmembrane transporter activity; branched-chain aliphatic amino acid transporter activity
Parent terms: is a carboxylic acid transmembrane transporter activity
Child terms with annotated genes: L-valine transmembrane transporter activity (1); L-isoleucine transmembrane transporter activity (2); L-leucine transmembrane transporter activity (7); branched-chain amino acid:sodium symporter activity (2)
Aspect: molecular function
Evidence codes: IEA electronic annotation

Genes annotated directly (2):
- SLC25A44 (solute carrier family 25 member 44): enables, IEA
- BGLAP (bone gamma-carboxyglutamate protein): enables, IEA

Further genes annotated to more specific terms (9):
- SLC38A9 (solute carrier family 38 member 9)
- SLC3A2 (solute carrier family 3 member 2)
- SLC43A1 (solute carrier family 43 member 1)
- SLC43A2 (solute carrier family 43 member 2)
- SLC6A14 (solute carrier family 6 member 14)
- SLC6A15 (solute carrier family 6 member 15)
- SLC7A4 (solute carrier family 7 member 4)
- SLC7A5 (solute carrier family 7 member 5)
- SLC7A8 (solute carrier family 7 member 8)
